Phenotype: FYPO:0010064
Species: Schizosaccharomyces pombe
Database: PomBase single-locus phenotype annotations
Identifier: FYPO:0010064

Genes whose perturbation gives this phenotype (2):
- idp1 (isocitrate dehydrogenase Idp1): idp1delta (deletion, Substance quantification) PMID:42024429
- pos5 (NADH kinase Pos5): pos5delta (deletion, Substance quantification) PMID:41926382
